# idiopathic epilepsy

Organism: Homo sapiens
Source: DisGeNET, all sources
Class: Disease or Syndrome

Score below 0.1, mostly text-mined (30):
CHRNA4, LGI1, CASR, KCNQ2, KCNQ3, SCN1A, BFIS1, CHRNB2, CLCN1, CLCN2, ENO2, EPO, GABRG3, IL1B, KCNQ1, RARRES2, BRD2, SCN2B, SCN5A, SYN1, SYN2, VCP, ADAM23, SYNGAP1, RBFOX1,
TRIM39, EFHC1, RBFOX3, HCN1, LINC01194

UMLS: C0391957
